# Ddb1-Ckn1 complex

Organism: Candida albicans SC5314
Source: Gene Ontology annotations
Aspect: cellular component
Evidence codes: IEA electronic annotation

A heterodimeric nucleotide-excision repair complex that is involved in transcription-coupled repair. The subunits are known as Ddb1 and Ckn1 in S. pombe; Ddb1 contains a motif called the DDB-box that interacts with adaptor proteins for DDB1/cullin 4 ubiquitin ligases.

Genes annotated directly (1):
- CAALFM_C302770CA (uncharacterized protein): part of, IEA

Identifier: GO:0070912
Parent terms: is a nucleotide-excision repair complex
